long-chain fatty acid import across plasma membrane
Canis lupus familiaris, Gene Ontology annotations

The directed movement of a long-chain fatty acid from outside of a cell, across the plasma membrane and into the cytosol. A long-chain fatty acid has an aliphatic tail containing 13 to 22 carbons.

Identifier: GO:0015911
Synonyms: plasma membrane long-chain fatty acid transport
Parent terms: is a long-chain fatty acid import into cell; is a import across plasma membrane; is a fatty acid transmembrane transport
Aspect: biological process
Evidence codes: IEA electronic annotation

Genes annotated directly (1):
- CD36 (CD36 molecule): involved in, IEA
